# folic acid-containing compound biosynthetic process

Organism: Saccharomyces cerevisiae S288C
Source: Gene Ontology annotations
Aspect: biological process
Evidence codes: IBA biological aspect of ancestor; IDA direct assay; IEA electronic annotation; IMP mutant phenotype

The chemical reactions and pathways resulting in the formation of folic acid and its derivatives.

Genes annotated directly (7):
- MTD1 (methylenetetrahydrofolate dehydrogenase (NAD(+))): involved in, IMP PMID:8608153
- FAU1 (5-formyltetrahydrofolate cyclo-ligase): involved in, IDA PMID:11923304; IBA
- MET7 (tetrahydrofolate synthase): involved in, IEA
- FOL3 (dihydrofolate synthase): involved in, IMP PMID:11731153; IEA; IBA
- RMA1 (putative tetrahydrofolate synthase): involved in, IEA; IBA
- FOL2 (GTP cyclohydrolase I): involved in, IMP PMID:8573145; IEA
- FOL1 (trifunctional dihydropteroate synthetase/dihydrohydroxymethylpterin pyrophosphokinase/dihydroneopterin aldolase FOL1): involved in, IEA

Further genes annotated to more specific terms (11):
- ABZ1 (4-amino-4-deoxychorismate synthase)
- ABZ2 (aminodeoxychorismate lyase ABZ2)
- ADE3 (trifunctional formate-tetrahydrofolate ligase/methenyltetrahydrofolate cyclohydrolase/methylenetetrahydrofolate dehydrogenase ADE3)
- CDC21 (thymidylate synthase)
- DFR1 (dihydrofolate reductase)
- HMT1 (protein-arginine omega-N methyltransferase HMT1)
- MET12 (methylenetetrahydrofolate reductase (NAD(P)H) MET12)
- MET13 (methylenetetrahydrofolate reductase (NAD(P)H) MET13)
- MIS1 (trifunctional formate-tetrahydrofolate ligase/methenyltetrahydrofolate cyclohydrolase/methylenetetrahydrofolate dehydrogenase MIS1)
- SHM1 (glycine hydroxymethyltransferase SHM1)
- SHM2 (glycine hydroxymethyltransferase SHM2)

Identifier: GO:0009396
Synonyms: folate and derivative biosynthesis; folate and derivative biosynthetic process; folate-containing compound biosynthesis; folate-containing compound biosynthetic process; folic acid and derivative biosynthesis; folic acid and derivative biosynthetic process
Parent terms: is a folic acid-containing compound metabolic process; is a modified amino acid biosynthetic process; is a pteridine-containing compound biosynthetic process
Child terms with annotated genes: dihydrofolate biosynthetic process (2); tetrahydrofolate biosynthetic process (15); folic acid biosynthetic process (8); tetrahydrofolylpolyglutamate biosynthetic process (3)
